nucleotide-excision repair complex
Caenorhabditis elegans, Gene Ontology annotations

Any complex formed of proteins that act in nucleotide-excision repair.

Identifier: GO:0000109
Parent terms: is a nuclear protein-containing complex
Child terms with annotated genes: nucleotide-excision repair factor 1 complex (3); nucleotide-excision repair factor 3 complex (1); ERCC4-ERCC1 complex (1); XPC complex (1)
Aspect: cellular component
Evidence codes: IBA biological aspect of ancestor

Genes annotated directly (1):
- csa-1 (WD_REPEATS_REGION domain-containing protein): part of, IBA

Further genes annotated to more specific terms (5):
ercc-1 xpa-1 xpb-1 xpc-1 xpf-1
